GO term: fatty acid omega-hydroxylase activity
Species: Rattus norvegicus
Database: Gene Ontology annotations
Description: Catalysis of the reaction: an omega-methyl fatty acid + O2 + reduced [NADPH--hemoprotein reductase] = an omega-hydroxy fatty acid + H+ + H2O + oxidized [NADPH--hemoprotein reductase].
Identifier: GO:0120250
Parent terms: is a oxidoreductase activity, acting on paired donors, with incorporation or reduction of molecular oxygen, reduced flavin or flavoprotein as one donor, and incorporation of one atom of oxygen
Child terms with annotated genes: long-chain fatty acid omega-hydroxylase activity (9); very long-chain fatty acid omega-hydroxylase activity (1); medium-chain fatty acid omega-hydroxylase activity (7)
Aspect: molecular function
Evidence codes: IDA direct assay

Genes annotated directly (1):
- Cyp4a8 (cytochrome P450, family 4, subfamily a, polypeptide 8): enables, IDA PMID:15618658

Further genes annotated to more specific terms (10):
- Cyp4a2 (cytochrome P450, family 4, subfamily a, polypeptide 2)
- Cyp4v3 (cytochrome P450, family 4, subfamily v, polypeptide 3)
- Cyp2u1 (cytochrome P450, family 2, subfamily u, polypeptide 1)
- Cyp4f18 (cytochrome P450, family 4, subfamily f, polypeptide 18)
- Cyp4a2l1 (cytochrome P450, family 4, subfamily a, polypeptide 2 like 1)
- Cyp4a1 (cytochrome P450, family 4, subfamily a, polypeptide 1)
- Cyp4a3 (cytochrome P450, family 4, subfamily a, polypeptide 3)
- Cyp1a1 (cytochrome P450, family 1, subfamily a, polypeptide 1)
- Cyp4f40 (cytochrome P450, family 4, subfamily f, polypeptide 40)
- Cyp4b1 (cytochrome P450, family 4, subfamily b, polypeptide 1)
